Compound: PROPOFOL
Species: Homo sapiens
Database: Probes & Drugs

Targets (39):
- SLC6A2 (solute carrier family 6 member 2): cellular pActivity 5.03
- HPGD (15-hydroxyprostaglandin dehydrogenase): biochemical pActivity 4.85
- GABRP (gamma-aminobutyric acid type A receptor subunit pi): positive allosteric modulator; biochemical pActivity 5.08; drug target
- TSHR (thyroid stimulating hormone receptor): biochemical pActivity 4.8
- GABRA3 (gamma-aminobutyric acid type A receptor subunit alpha3): positive allosteric modulator; biochemical pActivity 5.08; drug target
- PIEZO2 (piezo type mechanosensitive ion channel component 2): inhibitor
- GABRG2 (gamma-aminobutyric acid type A receptor subunit gamma2): positive allosteric modulator; biochemical pActivity 5.08; drug target
- LMNA (lamin A/C): biochemical pActivity 5.95
- CYP3A4 (cytochrome P450 family 3 subfamily A member 4): biochemical pActivity 4.4
- HCN1 (hyperpolarization activated cyclic nucleotide gated potassium channel 1): blocker; biochemical pActivity 5.2
- TRPV1 (transient receptor potential cation channel subfamily V member 1): biochemical pActivity 8.3
- GABRA5 (gamma-aminobutyric acid type A receptor subunit alpha5): positive allosteric modulator; biochemical pActivity 5.08; drug target
- GABRA6 (gamma-aminobutyric acid type A receptor subunit alpha6): positive allosteric modulator; biochemical pActivity 5.08; drug target
- GABRB1 (gamma-aminobutyric acid type A receptor subunit beta1): positive allosteric modulator; biochemical pActivity 5.08; drug target
- GABRA2 (gamma-aminobutyric acid type A receptor subunit alpha2): positive allosteric modulator; biochemical pActivity 5.08; drug target
- SCN2A (sodium voltage-gated channel alpha subunit 2): inhibitor
- ALOX15 (arachidonate 15-lipoxygenase): biochemical pActivity 5.12
- CYP1A2 (cytochrome P450 family 1 subfamily A member 2): biochemical pActivity 5.0
- HTR2B (5-hydroxytryptamine receptor 2B): cellular pActivity 5.36
- PIEZO1 (piezo type mechanosensitive ion channel component 1 (Er blood group)): inhibitor
- GABRB2 (gamma-aminobutyric acid type A receptor subunit beta2): positive allosteric modulator; biochemical pActivity 5.08; drug target
- CA1 (carbonic anhydrase 1): biochemical pActivity 4.0
- SCN4A (sodium voltage-gated channel alpha subunit 4): inhibitor
- FTL (ferritin light chain): biochemical pActivity 4.7
- FAAH (fatty acid amide hydrolase): biochemical pActivity 4.28
- PTGS1 (prostaglandin-endoperoxide synthase 1): cellular pActivity 5.42
- GABRA4 (gamma-aminobutyric acid type A receptor subunit alpha4): positive allosteric modulator; biochemical pActivity 5.08; drug target
- GABRE (gamma-aminobutyric acid type A receptor subunit epsilon): positive allosteric modulator; biochemical pActivity 5.08; drug target
- GABRG1 (gamma-aminobutyric acid type A receptor subunit gamma1): positive allosteric modulator; biochemical pActivity 5.08; drug target
- GABRA1 (gamma-aminobutyric acid type A receptor subunit alpha1): positive allosteric modulator; biochemical pActivity 5.08; drug target
- HIF1A (hypoxia inducible factor 1 subunit alpha): biochemical pActivity 4.6
- GABRD (gamma-aminobutyric acid type A receptor subunit delta): positive allosteric modulator; biochemical pActivity 5.08; drug target
- TRPV4 (transient receptor potential cation channel subfamily V member 4): inhibitor; biochemical pActivity 4.41
- CHRM1 (cholinergic receptor muscarinic 1): biochemical pActivity 4.75
- HTR2C (5-hydroxytryptamine receptor 2C): cellular pActivity 5.08
- GABRB3 (gamma-aminobutyric acid type A receptor subunit beta3): positive allosteric modulator; biochemical pActivity 5.08; drug target
- GABRQ (gamma-aminobutyric acid type A receptor subunit theta): positive allosteric modulator; biochemical pActivity 5.08; drug target
- CA2 (carbonic anhydrase 2): biochemical pActivity 4.71
- GABRG3 (gamma-aminobutyric acid type A receptor subunit gamma3): positive allosteric modulator; biochemical pActivity 5.08; drug target
